Organism: Mus musculus
Source: MSigDB 2026.2.Mm, Mammalian Phenotype Ontology

Members (7):
Htt Prkci Axin1 Tsix Crb2 Ptk2 Tln1

Gene set: MP_SMALL_AMNIOTIC_CAVITY
reduced size of the closed space between the embryo and the amnion which contains the amniotic fluid and is formed by the fusion of the parts of the anterior and posterior amniotic folds
Exact source: MP:0012104
